PMC5139832 F3
Homo sapiens, Enrichr library PFOCR Pathways 2023

Study: PMC5139832
Set type: genes read from a pathway figure of a published paper
Resource: https://pfocr.wikipathways.org/

Genes (30):
- ORC6 (origin recognition complex subunit 6)
- CDK4 (cyclin dependent kinase 4)
- SUCLA2 (succinate-CoA ligase ADP-forming subunit beta)
- MCM4 (minichromosome maintenance complex component 4)
- MCM7 (minichromosome maintenance complex component 7)
- DLAT (dihydrolipoamide S-acetyltransferase)
- ACO1 (aconitase 1)
- MCM2 (minichromosome maintenance complex component 2)
- CDC7 (cell division cycle 7)
- E2F4 (E2F transcription factor 4)
- CDC25A (cell division cycle 25A)
- SUCLG1 (succinate-CoA ligase GDP/ADP-forming subunit alpha)
- CDK1 (cyclin dependent kinase 1)
- MCM3 (minichromosome maintenance complex component 3)
- MDH2 (malate dehydrogenase 2)
- IDH3G (isocitrate dehydrogenase (NAD(+)) 3 non-catalytic subunit gamma)
- CDC25B (cell division cycle 25B)
- SDHA (succinate dehydrogenase complex flavoprotein subunit A)
- CS (citrate synthase)
- MCM5 (minichromosome maintenance complex component 5)
- CDH1 (cadherin 1)
- DBF4 (DBF4-CDC7 kinase regulatory subunit)
- OGDH (oxoglutarate dehydrogenase)
- CDC6 (cell division cycle 6)
- MCM6 (minichromosome maintenance complex component 6)
- CDK2 (cyclin dependent kinase 2)
- ORC5 (origin recognition complex subunit 5)
- CDK6 (cyclin dependent kinase 6)
- E2F1 (E2F transcription factor 1)
- MYT1 (myelin transcription factor 1)
